larynx (part 2 of 2)
Mus musculus, Alliance of Genome Resources curated wild-type expression

Identifier: EMAPA:18333
Parent terms: part of respiratory system
Child terms with annotated genes: larynx mucous membrane (1); larynx aditus (4); vocal folds (3); larynx connective tissue (39); larynx epithelium (7); larynx muscle (3); larynx submucosa (6)
Aspect: anatomical structure

Genes expressed here, continued:
- Lats2: (TS28, knock-in reporter)
- Ldha: (TS22, RNA in situ) PMID:14681479
- Lhx8: (TS22, RNA in situ) PMID:14681479
- Lig1: (TS22, RNA in situ) PMID:14681479
- Lipg: (TS23, RNA in situ) PMID:21267068
- Lix1: (TS22, RNA in situ) PMID:14681479
- Llgl1: (TS22, RNA in situ) PMID:14681479
- Lmo1: (TS22, RNA in situ) PMID:14681479
- Lmo2: (TS22, RNA in situ) PMID:14681479
- Lrig1: (TS22, RNA in situ) PMID:14681479
- Lrp5: (TS22, RNA in situ) PMID:14681479
- Lrp6: (TS22, RNA in situ) PMID:14681479
- Lsamp: (TS22, RNA in situ) PMID:14681479
- Lss: (TS22, RNA in situ) PMID:14681479
- Macroh2a1: (TS22, RNA in situ) PMID:14681479
- Mageh1 (MAGE family member H1): (TS22, RNA in situ) PMID:14681479
- Man1a2 (mannosidase, alpha, class 1A, member 2): (TS22, RNA in situ) PMID:14681479
- Man2b1: (TS22, RNA in situ) PMID:14681479
- Mansc1 (MANSC domain containing 1): (TS22, RNA in situ) PMID:14681479
- Maob: (TS25, immunohistochemistry) PMID:12900932; (TS22, RNA in situ) PMID:14681479; 1 more
- Map2k4: (TS22, RNA in situ) PMID:14681479
- Map3k1: (TS23, RNA in situ) PMID:21267068
- Map3k12: (TS22, RNA in situ) PMID:14681479
- Map3k2: (TS22, RNA in situ) PMID:14681479
- Map3k5: (TS22, RNA in situ) PMID:14681479
- Map4k3: (TS22, RNA in situ) PMID:14681479
- Mapk1: (TS22, RNA in situ) PMID:14681479
- Mapk3: (TS22, RNA in situ) PMID:14681479
- Mapk6: (TS22, RNA in situ) PMID:14681479
- Marcksl1: (TS22, RNA in situ) PMID:14681479
- Mars1: (TS22, RNA in situ) PMID:14681479
- Matn3: (TS23, RNA in situ) PMID:21267068
- Mboat1: (TS22, RNA in situ) PMID:14681479
- Mcm5: (TS22, RNA in situ) PMID:14681479
- Mcm7: (TS22, RNA in situ) PMID:14681479
- Mdh1: (TS22, RNA in situ) PMID:14681479
- Mdh2: (TS22, RNA in situ) PMID:14681479
- Mdk: (TS22, RNA in situ) PMID:14681479
- Mecom: (TS22, RNA in situ) PMID:14681479
- Med14: (TS22, RNA in situ) PMID:14681479
- Meis2: (TS22, RNA in situ) PMID:14681479
- Melk: (TS22, RNA in situ) PMID:14681479
- Mgst1: (TS22, RNA in situ) PMID:14681479
- Mid1: (TS24, RNA in situ) PMID:9467009
- Mid2 (midline 2): (TS22, RNA in situ) PMID:14681479
- Mif: (TS22, RNA in situ) PMID:14681479
- Mir204 (microRNA 204): (TS23, RNA in situ) PMID:21267068
- Mki67: (TS22, RNA in situ) PMID:14681479
- Mmp15: (TS22, RNA in situ) PMID:14681479
- Mmp17: (TS28, knock-in reporter)
- Msto1 (misato 1, mitochondrial distribution and morphology regulator): (TS22, RNA in situ) PMID:14681479
- Mthfd1 (methylenetetrahydrofolate dehydrogenase (NADP+ dependent), methenyltetrahydrofolate cyclohydrolase, formyltetrahydrofolate synthase): (TS22, RNA in situ) PMID:14681479
- Mthfd2: (TS22, RNA in situ) PMID:14681479
- Mtpn: (TS22, RNA in situ) PMID:14681479
- Muc5b: (TS28, RT-PCR) PMID:19110483
- Myb (Myb proto-oncogene, transcription factor): (TS22, RNA in situ) PMID:14681479
- Mybbp1a: (TS22, RNA in situ) PMID:14681479
- Mycl: (TS23, RNA in situ) PMID:21267068
- Myh14: (TS23, RNA in situ) PMID:21267068
- Mylip: (TS22, RNA in situ) PMID:14681479
- Ncam2: (TS22, RNA in situ) PMID:14681479
- Ncoa6: (TS22, RNA in situ) PMID:14681479
- Ndrg2: (TS22, RNA in situ) PMID:14681479
- Ndufa10: (TS22, RNA in situ) PMID:14681479
- Ndufa7: (TS22, RNA in situ) PMID:14681479
- Ndufs1: (TS22, RNA in situ) PMID:14681479
- Ndufs2 (NADH:ubiquinone oxidoreductase core subunit S2): (TS22, RNA in situ) PMID:14681479
- Negr1: (TS22, RNA in situ) PMID:14681479
- Nek6: (TS22, RNA in situ) PMID:14681479
- Nek7: (TS22, RNA in situ) PMID:14681479
- Neo1: (TS22, RNA in situ) PMID:14681479
- Nf2: (TS22, RNA in situ) PMID:14681479
- Nfe2l2: (TS23, RNA in situ) PMID:21267068; (TS22, RNA in situ) PMID:14681479
- Nfia: (TS22, RNA in situ) PMID:14681479
- Nfix: (TS22, RNA in situ) PMID:14681479
- Nfkb1: (TS22, RNA in situ) PMID:14681479
- Nfs1: (TS22, RNA in situ) PMID:14681479
- Ngfr: (TS22, RNA in situ) PMID:14681479
- Nkain4: (TS22, RNA in situ) PMID:14681479
- Nkx2-1 (NK2 homeobox 1): (TS22, RNA in situ) PMID:14681479
- Nkx2-4: (TS22, RNA in situ) PMID:14681479
- Nme7: (TS22, RNA in situ) PMID:14681479
- Notch3: (TS22, RNA in situ) PMID:14681479
- Notum: (TS23, RNA in situ) PMID:21267068
- Nr1d2: (TS22, RNA in situ) PMID:14681479
- Nr2f2: (TS22, RNA in situ) PMID:14681479
- Nr2f6: (TS22, RNA in situ) PMID:14681479
- Nr5a1: (TS22, RNA in situ) PMID:14681479
- Nrcam: (TS22, RNA in situ) PMID:14681479
- Nrip1: (TS22, RNA in situ) PMID:14681479
- Nt5c3: (TS22, RNA in situ) PMID:14681479
- Ntan1: (TS22, RNA in situ) PMID:14681479
- Ntf3: (TS22, RNA in situ) PMID:14681479
- Nudc: (TS22, RNA in situ) PMID:14681479
- Nudt21: (TS22, RNA in situ) PMID:14681479
- Nuf2: (TS22, RNA in situ) PMID:14681479
- Oat: (TS22, RNA in situ) PMID:14681479
- Ocln: (TS22, RNA in situ) PMID:14681479
- Odc1: (TS22, RNA in situ) PMID:14681479
- Ogdh: (TS22, RNA in situ) PMID:14681479
- Ogt (O-linked N-acetylglucosamine (GlcNAc) transferase (UDP-N-acetylglucosamine:polypeptide-N-acetylglucosaminyl transferase)): (TS22, RNA in situ) PMID:14681479
- Os9: (TS22, RNA in situ) PMID:14681479
- Otp: (TS22, RNA in situ) PMID:14681479
- Otx1: (TS22, RNA in situ) PMID:17953485; (TS22, RNA in situ) PMID:14681479
- P3h4: (TS22, RNA in situ) PMID:14681479
- Pak4: (TS22, RNA in situ) PMID:14681479
- Pank1: (TS22, RNA in situ) PMID:14681479
- Papola (poly (A) polymerase alpha): (TS22, RNA in situ) PMID:14681479
- Papss1: (TS22, RNA in situ) PMID:14681479
- Parva: (TS22, RNA in situ) PMID:14681479
- Patz1: (TS22, RNA in situ) PMID:14681479
- Pax6: (TS22, RNA in situ) PMID:17953485
- Pax7: (TS22, RNA in situ) PMID:14681479; (TS22, RNA in situ) PMID:17953485
- Paxbp1: (TS22, RNA in situ) PMID:14681479
- Pbk: (TS22, RNA in situ) PMID:14681479
- Pcbp3: (TS22, RNA in situ) PMID:14681479
- Pcdh17: (TS22, RNA in situ) PMID:14681479
- Pcdha: (TS22, RNA in situ) PMID:14681479
- Pck2: (TS22, RNA in situ) PMID:14681479
- Pcx: (TS22, RNA in situ) PMID:14681479
- Pdcd4: (TS23, RNA in situ) PMID:21267068
- Pde1a: (TS22, RNA in situ) PMID:14681479
- Pde1b: (TS22, RNA in situ) PMID:17953485; (TS22, RNA in situ) PMID:14681479
- Pde4a: (TS22, RNA in situ) PMID:14681479
- Pde4b: (TS22, RNA in situ) PMID:14681479
- Pde4dip: (TS22, RNA in situ) PMID:14681479
- Pde5a: (TS22, RNA in situ) PMID:14681479
- Pde6d: (TS22, RNA in situ) PMID:14681479
- Pde7a: (TS22, RNA in situ) PMID:14681479
- Pdgfra: (TS22, RNA in situ) PMID:14681479
- Pdhb: (TS22, RNA in situ) PMID:14681479
- Pdk1 (pyruvate dehydrogenase kinase, isoenzyme 1): (TS22, RNA in situ) PMID:14681479
- Pdk3: (TS22, RNA in situ) PMID:14681479
- Pds5a: (TS22, RNA in situ) PMID:14681479
- Penk: (TS22, RNA in situ) PMID:14681479
- Per2: (TS23, RNA in situ) PMID:21267068; (TS22, RNA in situ) PMID:14681479
- Pex14: (TS22, RNA in situ) PMID:14681479
- Pfkfb2: (TS22, RNA in situ) PMID:14681479
- Pfkl: (TS22, RNA in situ) PMID:14681479
- Pgam1 (phosphoglycerate mutase 1): (TS22, RNA in situ) PMID:14681479
- Pgam2: (TS22, RNA in situ) PMID:14681479
- Pgk1: (TS22, RNA in situ) PMID:14681479
- Pgrmc1: (TS22, RNA in situ) PMID:14681479
- Pigf (phosphatidylinositol glycan anchor biosynthesis, class F): (TS22, RNA in situ) PMID:14681479
- Pigq: (TS22, RNA in situ) PMID:14681479
- Pigv: (TS22, RNA in situ) PMID:14681479
- Pip5k1a: (TS22, RNA in situ) PMID:14681479
- Pisd: (TS22, RNA in situ) PMID:14681479
- Pitx1: (TS22, RNA in situ) PMID:14681479
- Pklr (pyruvate kinase liver and red blood cell): (TS22, RNA in situ) PMID:14681479
- Pkm: (TS22, RNA in situ) PMID:14681479
- Pkp1: (TS23, RNA in situ) PMID:21267068
- Pla2g10: (TS22, RNA in situ) PMID:14681479
- Pla2g12a: (TS22, RNA in situ) PMID:14681479
- Pla2g4a: (TS22, RNA in situ) PMID:14681479
- Pla2g4e: (TS22, RNA in situ) PMID:14681479
- Plcb1: (TS22, RNA in situ) PMID:14681479
- Plcb3: (TS22, RNA in situ) PMID:14681479
- Plcb4: (TS22, RNA in situ) PMID:14681479
- Plcd3: (TS22, RNA in situ) PMID:14681479
- Pld3: (TS22, RNA in situ) PMID:14681479
- Plekhg3: (TS23, RNA in situ) PMID:21267068
- Plpp1: (TS22, RNA in situ) PMID:14681479
- Plpp3: (TS22, RNA in situ) PMID:14681479
- Plxna3: (TS22, RNA in situ) PMID:14681479
- Plxnb1: (TS22, RNA in situ) PMID:14681479
- Plxnb2: (TS22, RNA in situ) PMID:14681479
- Pmel: (TS22, RNA in situ) PMID:14681479
- Pnck: (TS22, RNA in situ) PMID:14681479; (TS22, RNA in situ) PMID:17953485
- Pnp: (TS22, RNA in situ) PMID:14681479
- Pnpo (pyridoxine 5'-phosphate oxidase): (TS22, RNA in situ) PMID:14681479
- Pnrc1 (proline-rich nuclear receptor coactivator 1): (TS22, RNA in situ) PMID:14681479
- Pofut2: (TS22, RNA in situ) PMID:14681479
- Pold1: (TS22, RNA in situ) PMID:14681479
- Pold3: (TS22, RNA in situ) PMID:14681479
- Polr2b: (TS22, RNA in situ) PMID:14681479
- Polr2l: (TS22, RNA in situ) PMID:14681479
- Por: (TS22, RNA in situ) PMID:14681479
- Pou3f3: (TS22, RNA in situ) PMID:14681479; (TS23, RNA in situ) PMID:21267068
- Ppil1: (TS23, RNA in situ) PMID:21267068
- Ppm1g: (TS28, knock-in reporter)
- Ppp1r3b: (TS23, RNA in situ) PMID:21267068
- Ppt1: (TS22, RNA in situ) PMID:14681479
- Prc1: (TS22, RNA in situ) PMID:14681479
- Prdx1: (TS22, RNA in situ) PMID:14681479
- Prg4: (TS23, RNA in situ) PMID:21267068
- Prim1: (TS22, RNA in situ) PMID:14681479
- Prim2: (TS22, RNA in situ) PMID:14681479
- Prkag2: (TS22, RNA in situ) PMID:14681479
- Prkcz: (TS22, RNA in situ) PMID:14681479
- Prmt2: (TS22, RNA in situ) PMID:14681479
- Prpf40a (pre-mRNA processing factor 40A): (TS22, RNA in situ) PMID:14681479
- Prrx1: (TS22, RNA in situ) PMID:14681479
- Prrx2: (TS22, RNA in situ) PMID:14681479
- Psap: (TS22, RNA in situ) PMID:14681479
- Psat1: (TS22, RNA in situ) PMID:14681479
- Psmc3: (TS22, RNA in situ) PMID:14681479
- Psmd12: (TS23, RNA in situ) PMID:21267068
- Ptbp2: (TS22, RNA in situ) PMID:14681479
- Ptgdr: (TS23, RNA in situ) PMID:21267068
- Ptges: (TS22, RNA in situ) PMID:14681479
- Ptprd: (TS22, RNA in situ) PMID:14681479
- Ptprm: (TS22, RNA in situ) PMID:14681479
- Ptpru: (TS22, RNA in situ) PMID:14681479
- Qars1: (TS22, RNA in situ) PMID:14681479
- Qsox1: (TS23, RNA in situ) PMID:21267068
- Qtrt1: (TS22, RNA in situ) PMID:14681479
- Rad54b: (TS22, RNA in situ) PMID:14681479
- Rara: (TS22, RNA in situ) PMID:14681479
- Rassf9 (Ras association (RalGDS/AF-6) domain family (N-terminal) member 9): (TS23, RNA in situ) PMID:21267068
- Rcan1: (TS22, RNA in situ) PMID:14681479
- Rec8: (TS22, RNA in situ) PMID:14681479
- Rfx7: (TS22, RNA in situ) PMID:14681479
- Rnaset2a: (TS22, RNA in situ) PMID:14681479
- Rnaset2b: (TS22, RNA in situ) PMID:14681479
- Rnf128: (TS22, RNA in situ) PMID:14681479
- Rnf149: (TS22, RNA in situ) PMID:14681479
- Ror1: (TS22, RNA in situ) PMID:14681479
- Rpp14 (ribonuclease P 14 subunit): (TS22, RNA in situ) PMID:14681479
- Rps6ka2: (TS22, RNA in situ) PMID:14681479
- Rrm1: (TS22, RNA in situ) PMID:14681479
- Rrm2b: (TS22, RNA in situ) PMID:14681479
- Rsph1: (TS22, RNA in situ) PMID:14681479
- Runx1: (TS23, RNA in situ) PMID:21267068; (TS22, RNA in situ) PMID:14681479
- Runx1t1: (TS22, RNA in situ) PMID:14681479
- Runx2: (TS22, RNA in situ) PMID:14681479
- Rxrg: (TS22, RNA in situ) PMID:14681479
- Ryk: (TS22, RNA in situ) PMID:14681479
- S100a10 (S100 calcium binding protein A10 (calpactin)): (TS22, RNA in situ) PMID:14681479
- S100b: (TS22, RNA in situ) PMID:14681479
- Sat1: (TS22, RNA in situ) PMID:14681479
- Satb1: (TS22, RNA in situ) PMID:14681479
- Satb2: (TS23, RNA in situ) PMID:21267068
- Scaf4: (TS22, RNA in situ) PMID:14681479
- Scd2: (TS22, RNA in situ) PMID:14681479
- Scd3: (TS23, RNA in situ) PMID:21267068
- Scg2: (TS22, RNA in situ) PMID:14681479
- Sdha: (TS22, RNA in situ) PMID:14681479
- Sdhb: (TS22, RNA in situ) PMID:14681479
- Sdhc: (TS22, RNA in situ) PMID:14681479
- Sdhd: (TS22, RNA in situ) PMID:14681479
- Sem1: (TS22, RNA in situ) PMID:14681479
- Sema3a: (TS22, RNA in situ) PMID:14681479
- Sema3c (sema domain, immunoglobulin domain (Ig), short basic domain, secreted, (semaphorin) 3C): (TS22, RNA in situ) PMID:14681479
- Sema5a: (TS22, RNA in situ) PMID:14681479
- Sepsecs: (TS22, RNA in situ) PMID:14681479
- Septin7: (TS22, RNA in situ) PMID:14681479
- Serpinf1 (serine (or cysteine) peptidase inhibitor, clade F, member 1): (TS22, RNA in situ) PMID:14681479
- Setd5: (TS22, RNA in situ) PMID:14681479
- Setmar: (TS22, RNA in situ) PMID:14681479
- Sfn: (TS22, RNA in situ) PMID:14681479
- Sgk3 (serum/glucocorticoid regulated kinase 3): (TS22, RNA in situ) PMID:14681479
- Sh3bgr: (TS22, RNA in situ) PMID:14681479
- Shh: (TS22, RNA in situ) PMID:14681479
- Siah1b: (TS22, RNA in situ) PMID:14681479
- Sik1: (TS22, RNA in situ) PMID:14681479
- Sim2: (TS22, RNA in situ) PMID:14681479
- Slc13a1 (solute carrier family 13 (sodium/sulfate symporters), member 1): (TS22, RNA in situ) PMID:14681479
- Slc15a2: (TS22, RNA in situ) PMID:14681479
- Slc19a1: (TS22, RNA in situ) PMID:14681479
- Slc1a5: (TS22, RNA in situ) PMID:14681479
- Slc22a17: (TS22, RNA in situ) PMID:14681479
- Slc25a3: (TS22, RNA in situ) PMID:14681479
- Slc26a7: (TS22, RNA in situ) PMID:14681479
- Slc27a6: (TS22, RNA in situ) PMID:14681479
- Slc38a10: (TS22, RNA in situ) PMID:14681479
- Slc38a7: (TS22, RNA in situ) PMID:14681479
- Slit2: (TS22, RNA in situ) PMID:14681479
- Smad1: (TS22, RNA in situ) PMID:14681479
- Smarca4: (TS22, RNA in situ) PMID:14681479
- Smc3: (TS23, RNA in situ) PMID:21267068
- Smim11: (TS22, RNA in situ) PMID:14681479
- Smpx: (TS22, RNA in situ) PMID:14681479
- Snw1: (TS22, RNA in situ) PMID:14681479
- Sod1: (TS22, RNA in situ) PMID:14681479
- Son: (TS22, RNA in situ) PMID:14681479
- Sox11 (SRY (sex determining region Y)-box 11): (TS22, RNA in situ) PMID:14681479
- Sox2: (TS22, RNA in situ) PMID:14681479
- Sox5: (TS22, RNA in situ) PMID:14681479
- Sox9: (TS26, RNA in situ) PMID:9119111; (TS22, RNA in situ) PMID:14681479; 4 more
- Spast: (TS22, RNA in situ) PMID:14681479
- Sphk2: (TS22, RNA in situ) PMID:14681479
- Spi1: (TS22, RNA in situ) PMID:14681479
- Spint2: (TS23, RNA in situ) PMID:21267068
- Sptlc2: (TS22, RNA in situ) PMID:14681479
- Sptlc3: (TS23, RNA in situ) PMID:21267068; (TS22, RNA in situ) PMID:14681479
- Srebf1: (TS22, RNA in situ) PMID:14681479
- Srgap3: (TS22, RNA in situ) PMID:14681479
- St6galnac5: (TS22, RNA in situ) PMID:14681479
- Stil: (TS22, RNA in situ) PMID:14681479
- Stk25: (TS22, RNA in situ) PMID:14681479
- Stmn3: (TS22, RNA in situ) PMID:14681479
- Sucla2: (TS22, RNA in situ) PMID:14681479
- Suclg1: (TS22, RNA in situ) PMID:14681479
- Suclg2: (TS22, RNA in situ) PMID:14681479
- Supt16: (TS22, RNA in situ) PMID:14681479
- Sv2a (synaptic vesicle glycoprotein 2a): (TS22, RNA in situ) PMID:14681479
- Sv2b: (TS22, RNA in situ) PMID:14681479
- Sv2c: (TS22, RNA in situ) PMID:14681479
- Syncrip: (TS22, RNA in situ) PMID:14681479
- Synpo: (TS23, RNA in situ) PMID:21267068
- Syt13: (TS22, RNA in situ) PMID:14681479
- Syt4: (TS22, RNA in situ) PMID:14681479
- Syt7: (TS22, RNA in situ) PMID:14681479
- Tab2: (TS22, RNA in situ) PMID:14681479
- Tbc1d8: (TS23, RNA in situ) PMID:21267068
- Tbk1: (TS22, RNA in situ) PMID:14681479
- Tcf12: (TS22, RNA in situ) PMID:14681479
- Tcf4: (TS22, RNA in situ) PMID:14681479
- Tcf7 (transcription factor 7, T cell specific): (TS22, RNA in situ) PMID:14681479
- Tcf7l1: (TS22, RNA in situ) PMID:14681479
- Tcf7l2: (TS22, RNA in situ) PMID:14681479; (TS22, RNA in situ) PMID:17953485
- Tenm1: (TS22, RNA in situ) PMID:14681479
- Tenm3: (TS22, RNA in situ) PMID:14681479
- Tgfb1: (TS23, immunohistochemistry) PMID:3320058
- Thbs4 (thrombospondin 4): (TS28, knock-in reporter)
- Thra: (TS22, RNA in situ) PMID:14681479
- Thrsp: (TS22, RNA in situ) PMID:14681479
- Tkt: (TS22, RNA in situ) PMID:14681479
- Tle1: (TS22, RNA in situ) PMID:14681479
- Tle3: (TS22, RNA in situ) PMID:14681479; (TS24, RNA in situ) PMID:8989517
- Tmeff1: (TS22, RNA in situ) PMID:14681479
- Tmem176b: (TS22, RNA in situ) PMID:14681479
- Tmem50b: (TS22, RNA in situ) PMID:14681479
- Tmod3: (TS22, RNA in situ) PMID:14681479
- Tmpo: (TS22, RNA in situ) PMID:14681479
- Tnni3: (TS22, RNA in situ) PMID:14681479
- Tnrc6a: (TS22, RNA in situ) PMID:14681479
- Tomm70a: (TS22, RNA in situ) PMID:14681479
- Top2a: (TS22, RNA in situ) PMID:14681479
- Tpd52: (TS23, RNA in situ) PMID:21267068
- Tpi1: (TS22, RNA in situ) PMID:14681479
- Traf4: (TS22, RNA in situ) PMID:14681479
- Trappc10: (TS22, RNA in situ) PMID:14681479
- Trim2: (TS23, RNA in situ) PMID:21267068
- Trim25: (TS22, RNA in situ) PMID:14681479
- Trit1: (TS22, RNA in situ) PMID:14681479
- Trp53bp2: (TS22, RNA in situ) PMID:14681479
- Trp53inp1: (TS22, RNA in situ) PMID:14681479
- Tsc22d1: (TS22, RNA in situ) PMID:14681479
- Ttyh1: (TS22, RNA in situ) PMID:17953485; (TS22, RNA in situ) PMID:14681479
- Tubb4a: (TS22, RNA in situ) PMID:14681479
- Twf1: (TS22, RNA in situ) PMID:14681479
- Txnip: (TS22, RNA in situ) PMID:14681479
- Tyms: (TS22, RNA in situ) PMID:14681479
- Ube2g2: (TS22, RNA in situ) PMID:14681479
- Ube2k: (TS22, RNA in situ) PMID:14681479
- Ube3b: (TS22, RNA in situ) PMID:14681479
- Ube3c: (TS22, RNA in situ) PMID:14681479
- Ube4b: (TS22, RNA in situ) PMID:14681479
- Ubr4: (TS22, RNA in situ) PMID:14681479
- Ugdh: (TS22, RNA in situ) PMID:14681479
- Ugt1a6a: (TS22, RNA in situ) PMID:14681479
- Ugt1a6b: (TS22, RNA in situ) PMID:14681479
- Ugt2b34: (TS23, RNA in situ) PMID:21267068; (TS22, RNA in situ) PMID:14681479
- Uqcrc1: (TS22, RNA in situ) PMID:14681479
- Uqcrh: (TS22, RNA in situ) PMID:14681479
- Urod: (TS22, RNA in situ) PMID:14681479
- Vav3: (TS23, RNA in situ) PMID:21267068
- Vdac2: (TS22, RNA in situ) PMID:14681479
- Vim (vimentin): (TS22, RNA in situ) PMID:14681479
- Wdpcp: (TS23, RNA in situ) PMID:21267068
- Wif1 (Wnt inhibitory factor 1): (TS22, RNA in situ) PMID:14681479
- Wnk1: (TS22, RNA in situ) PMID:14681479
- Wnt10a: (TS22, RNA in situ) PMID:14681479
- Wnt10b: (TS22, RNA in situ) PMID:14681479
- Wnt11: (TS22, RNA in situ) PMID:14681479
- Wnt4: (TS22, RNA in situ) PMID:14681479
- Wnt6: (TS22, RNA in situ) PMID:14681479
- Wnt7b (WNT family member 7B): (TS22, RNA in situ) PMID:14681479; (TS22, RNA in situ) PMID:17953485
- Wnt9a (WNT family member 9A): (TS22, RNA in situ) PMID:14681479
- Xpo1: (TS22, RNA in situ) PMID:14681479
- Yap1: (TS21, immunohistochemistry) PMID:33515576; (TS23, immunohistochemistry) PMID:33515576; 1 more
- Yars1: (TS22, RNA in situ) PMID:14681479
- Ywhae: (TS22, RNA in situ) PMID:14681479
- Ywhag: (TS22, RNA in situ) PMID:14681479
- Ywhah (tyrosine 3-monooxygenase/tryptophan 5-monooxygenase activation protein, eta polypeptide): (TS22, RNA in situ) PMID:14681479
- Zbtb20: (TS22, RNA in situ) PMID:14681479; (TS22, RNA in situ) PMID:17953485
- Zeb2: (TS22, RNA in situ) PMID:14681479
- Zfand5: (TS22, RNA in situ) PMID:14681479
- Zfp219: (TS23, RNA in situ) PMID:21267068
- Zfp423: (TS22, RNA in situ) PMID:17953485; (TS22, RNA in situ) PMID:14681479
- Zfp503: (TS22, RNA in situ) PMID:14681479
- Zfp516: (TS22, RNA in situ) PMID:14681479

Further genes annotated to more specific terms (25):
- Adgrg1 (adhesion G protein-coupled receptor G1)
- Atf7ip (activating transcription factor 7 interacting protein)
- Ceacam1 (CEA cell adhesion molecule 1)
- Cspg4 (chondroitin sulfate proteoglycan 4)
- Erap1 (endoplasmic reticulum aminopeptidase 1)
- Esrra (estrogen related receptor, alpha)
- Fbln1 (fibulin 1)
- Fbln2 (fibulin 2)
- Gprc5a (G protein-coupled receptor, family C, group 5, member A)
- Hook2 (hook microtubule tethering protein 2)
- Klf5 (Kruppel-like transcription factor 5)
- Lgals3 (lectin, galactose binding, soluble 3)
- Mrc2 (mannose receptor, C type 2)
- Muc16 (mucin 16)
- Osbpl3 (oxysterol binding protein-like 3)
- Pdlim1 (PDZ and LIM domain 1 (elfin))
- Plekha4 (pleckstrin homology domain containing A4)
- Ppard (peroxisome proliferator activator receptor delta)
- Rarg (retinoic acid receptor, gamma)
- Rgs2 (regulator of G-protein signaling 2)
- Scn9a (sodium channel, voltage-gated, type IX, alpha)
- Sox8 (SRY (sex determining region Y)-box 8)
- Sstr1 (somatostatin receptor 1)
- Tuft1 (tuftelin 1)
- Zc3h18 (zinc finger CCCH-type containing 18)
